rhodopsin biosynthetic process
Drosophila melanogaster, Gene Ontology annotations

The chemical reactions and pathways resulting in the formation of rhodopsin, a brilliant purplish-red, light-sensitive visual pigment found in the rod cells of the retinas.

Identifier: GO:0016063
Synonyms: rhodopsin anabolism; rhodopsin biosynthesis; rhodopsin formation; rhodopsin synthesis
Parent terms: is a eye pigment biosynthetic process; is a macromolecule biosynthetic process; is a rhodopsin metabolic process
Aspect: biological process
Evidence codes: IDA direct assay; IGI genetic interaction; IMP mutant phenotype

Genes annotated directly (15):
- alpha-Man-IIa (alpha-Mannosidase class II a): involved in, IMP PMID:24785692
- alpha-Man-IIb (alpha-Mannosidase class II b): involved in, IMP PMID:24785692
- Cnx99A (Calnexin 99A): involved in, IMP PMID:16423697; IGI with ninaA, Xport-A PMID:22099462
- EMC3 (ER membrane protein complex subunit 3): involved in, IMP PMID:25715730
- fdl (fused lobes): involved in, IMP PMID:24785692
- Hexo1 (Hexosaminidase 1): involved in, IMP PMID:24785692
- ninaA (neither inactivation nor afterpotential A): involved in, IGI with Cnx99A, Xport-A PMID:22099462; IMP PMID:24785692; IMP PMID:8318232
- ninaB (neither inactivation nor afterpotential B): involved in, IDA PMID:19020100; IMP PMID:6399788
- ninaD (neither inactivation nor afterpotential D): involved in, IMP PMID:6399788; IMP PMID:8318232
- PAPLA1 (Phosphatidic Acid Phospholipase A1): involved in, IMP PMID:25002678
- pinta (prolonged depolarization afterpotential (PDA) is not apparent): involved in, IMP PMID:15917458
- rdhB (retinol dehydrogenase B): involved in, IMP PMID:22399771
- roh (reduction of Rh1): involved in, IMP PMID:26659849
- santa-maria (scavenger receptor acting in neural tissue and majority of rhodopsin is absent): involved in, IMP PMID:17452532
- Xport-A (exit protein of rhodopsin and TRP A): involved in, IGI with ninaA, Cnx99A PMID:22099462
